Organism: Homo sapiens
Source: miEAA, NPInter mature

microRNAs (1):
hsa-miR-186-3p

microRNA set: ARHGAP39
